SMAD1-AS2
Homo sapiens, Enrichr library lncHUB lncRNA Co-Expression

Set type: genes whose expression correlates most with the named gene across public RNA-seq samples
Resource: https://amp.pharm.mssm.edu/lnchub/

Genes (100):
- TAS2R19 (taste 2 receptor member 19)
- BRWD1 (bromodomain and WD repeat domain containing 1)
- ZDHHC21 (zDHHC palmitoyltransferase 21)
- SHPRH (SNF2 histone linker PHD RING helicase)
- KMT2C (lysine methyltransferase 2C)
- CDR1 (cerebellar degeneration related 1)
- UBN2 (ubinuclein 2)
- BIRC6 (baculoviral IAP repeat containing 6)
- ANKAR (ankyrin and armadillo repeat containing)
- SPDYE5 (speedy/RINGO cell cycle regulator family member E5)
- NFAT5 (nuclear factor of activated T cells 5)
- TAS2R30 (taste 2 receptor member 30)
- CHD9 (chromodomain helicase DNA binding protein 9)
- TYW5 (tRNA-yW synthesizing protein 5)
- TAS2R50 (taste 2 receptor member 50)
- ZNF891 (zinc finger protein 891)
- CCDC7 (coiled-coil domain containing 7)
- SPDYE16 (speedy/RINGO cell cycle regulator family member E16)
- SUMO4 (small ubiquitin like modifier 4)
- TAS2R31 (taste 2 receptor member 31)
- VPS13C (vacuolar protein sorting 13 homolog C)
- RBM12B (RNA binding motif protein 12B)
- GPR82 (G protein-coupled receptor 82)
- ZBTB20 (zinc finger and BTB domain containing 20)
- SPATA31G1 (SPATA31 subfamily G member 1)
- SPDYE1 (speedy/RINGO cell cycle regulator family member E1)
- DNAH14 (dynein axonemal heavy chain 14)
- ZNF518A (zinc finger protein 518A)
- LNPEP (leucyl and cystinyl aminopeptidase)
- TAS2R20 (taste 2 receptor member 20)
- VPS13B (vacuolar protein sorting 13 homolog B)
- ZNF484 (zinc finger protein 484)
- BDP1 (BDP1 general transcription factor IIIB subunit)
- GDAP2 (ganglioside induced differentiation associated protein 2)
- PUS7L (pseudouridine synthase 7 like)
- DGKH (diacylglycerol kinase eta)
- PRSS48 (serine protease 48)
- RO60 (Ro60, Y RNA binding protein)
- N4BP2L2 (NEDD4 binding protein 2 like 2)
- GJA9 (gap junction protein alpha 9)
- TRIM13 (tripartite motif containing 13)
- GCNT7 (glucosaminyl (N-acetyl) transferase family member 7)
- ADAM20 (ADAM metallopeptidase domain 20)
- ZNF124 (zinc finger protein 124)
- ZNF678 (zinc finger protein 678)
- BLID (BH3-like motif containing, cell death inducer)
- RC3H1 (ring finger and CCCH-type domains 1)
- PLEKHA3 (pleckstrin homology domain containing A3)
- ANKRD36B (ankyrin repeat domain 36B)
- NUFIP2 (nuclear FMR1 interacting protein 2)
- ZNF852 (zinc finger protein 852)
- ANKRD36C (ankyrin repeat domain 36C)
- GPR52 (G protein-coupled receptor 52)
- MAP3K2 (mitogen-activated protein kinase kinase kinase 2)
- ZNF81 (zinc finger protein 81)
- KIAA0825 (KIAA0825)
- OCLM
- WDR74 (WD repeat domain 74)
- NOTCH2NLA (notch 2 N-terminal like A)
- ZNF782 (zinc finger protein 782)
- POU5F2 (POU domain class 5, transcription factor 2)
- MYSM1 (Myb like, SWIRM and MPN domains 1)
- TNRC6B (trinucleotide repeat containing adaptor 6B)
- TAS2R4 (taste 2 receptor member 4)
- WFDC13 (WAP four-disulfide core domain 13)
- ZBED6 (zinc finger BED-type containing 6)
- ZNF493 (zinc finger protein 493)
- DSPP (dentin sialophosphoprotein)
- LCOR (ligand dependent nuclear receptor corepressor)
- TAS2R46 (taste 2 receptor member 46)
- ATAD2B (ATPase family AAA domain containing 2B)
- CPLANE1 (ciliogenesis and planar polarity effector complex subunit 1)
- SMG1 (SMG1 nonsense mediated mRNA decay associated PI3K related kinase)
- ANKRD61 (ankyrin repeat domain 61)
- DNAJB14 (DnaJ heat shock protein family (Hsp40) member B14)
- C11orf65 (chromosome 11 open reading frame 65)
- PHC3 (polyhomeotic homolog 3)
- USP45 (ubiquitin specific peptidase 45)
- SFT2D2 (SFT2 domain containing 2)
- ZNF451 (zinc finger protein 451)
- HAPSTR1 (HUWE1 associated protein modifying stress responses)
- AGO3 (argonaute RISC catalytic component 3)
- TAS2R13 (taste 2 receptor member 13)
- ZNF460 (zinc finger protein 460)
- CCDC144A (coiled-coil domain containing 144A)
- FSIP2 (fibrous sheath interacting protein 2)
- ANKRD36 (ankyrin repeat domain 36)
- SPINT4 (serine peptidase inhibitor, Kunitz type 4)
- BAZ2B (bromodomain adjacent to zinc finger domain 2B)
- GLIPR1L1 (GLIPR1 like 1)
- TAS2R3 (taste 2 receptor member 3)
- MBD5 (methyl-CpG binding domain protein 5)
- INTS6 (integrator complex subunit 6)
- KCNRG (potassium channel regulator)
- PBOV1 (prostate and breast cancer overexpressed 1)
- GPR18 (G protein-coupled receptor 18)
- INO80D (INO80 complex subunit D)
- KRABD5 (KRAB domain containing 5)
- SPMIP2 (sperm microtubule inner protein 2)
- ZBTB37 (zinc finger and BTB domain containing 37)
